Organism: Macaca mulatta
Source: Gene Ontology annotations
Aspect: biological process
Evidence codes: IBA biological aspect of ancestor; IEA electronic annotation

Genes annotated directly (4):
- SYNDIG1 (synapse differentiation inducing 1): involved in, IBA
- SYN3 (synapsin III): involved in, IBA; IEA
- SYN1 (synapsin I): involved in, IBA
- SYN2 (synapsin II): involved in, IBA; IEA

Genes annotated directly: involved in, IEA (7):
CTNNB1, PCLO, NLGN1, CDH2, BSN, RAB3A, A0A1D5QGH4

GO term: synaptic vesicle clustering
The process that results in grouping synaptic vesicles in presynaptic structures.
Identifier: GO:0097091
Parent terms: is a synaptic vesicle localization; part of synaptic vesicle cycle
